# StemCell_Huang08_60genes_MSCs

Organism: Homo sapiens
Source: GeneSigDB
Tissue: Stem Cell
Study organism: Human
Platform: affy_U133Plus2
Source paper: PMID 18308945, Table21

Table 2. Top 60 genes in mesenchymal stem cells (MSCs); SOX9  SNAI2 (Slug)  and TWIST1  which regulate epithelial-mesenchymal transition and cell migration in early neural crest development or in tumor metastasis were present

Genes (60):
SNAI2, POSTN, LOXL1, COL6A1, OLFML3, FGF2, ADAMTS5, GATA6, HAS2, ISLR, VGLL3, PAPPA, IGFBP3, TAGLN, SULF1, PPP4R2, PRR16, PENK, PDGFRA, COL3A1, ADAM12, CXCL12, HMCN1, FOXD1, TRHDE,
HOXC4, COL1A1, TNC, LUM, CEMIP, SOX9, ENPP2, GALNT5, COL6A2, NID2, COL6A3, PITX2, CDH11, CYP1B1, PLPP3, GLT8D2, COL1A2, IL1R1, WNT5A, PRRX1, TWIST1, ALDH1A3, PDZRN3, HAS1, ITGBL1,
DCN, RARRES1, GREM1, FST, KRTAP1-5, COL12A1, ADAMTS1, THBS2, STC2, SLC16A4
